Organism: Xenopus laevis
Source: Alliance of Genome Resources disease annotations
Evidence codes: IEA electronic annotation

Associated genes (2):
- slc1a3.L (solute carrier family 1 member 3 L homeolog): implicated via orthology, IEA based on SLC1A3 (Hsa)
- slc1a3.S (solute carrier family 1 member 3 S homeolog): implicated via orthology, IEA based on SLC1A3 (Hsa)

Disease: episodic ataxia type 6
An episodic ataxia that is characterized by nystagmus and dysarthria, and has material basis in autosomal dominant inheritance of mutation in the SLC1A3 gene.
Identifier: DOID:0050994
Synonyms: EA6; SLC1A3-RELATED CONDITION
Parent terms: is a cerebellar ataxia; is a episodic ataxia
